Relations of Homo sapiens EPHX4 in MSigDB transcription factor motif sets, through Pathway Commons

EPHX4 has its expression controlled by ETS2; JUN; MEF2A; NFIL3; SMAD3; STAT5A; TCF3.